Organism: Drosophila melanogaster
Source: Alliance of Genome Resources curated wild-type expression

Genes expressed here (2):
- VGlut (Vesicular glutamate transporter): (adult stage, in situ reporter) PMID:32216875
- unc-4 (unc-4): (adult stage, in situ reporter) PMID:32216875

Further genes annotated to more specific terms (3):
- kay (kayak)
- futsch (futsch)
- Toll-6 (Toll-6)

Structure: DLM motor neuron
Motor neuron that innervates a dorsal longitudinal indirect flight muscle. They have dendritic arbors in the medial dorsal mesothoracic neuromere (wing neuropil) that extend into both hemispheres (Ikeda and Koenig, 1988; O'Sullivan et al., 2018). They all exit the mesothoracic neuromere via the posterior dorsal mesothoracic nerve (Ikeda and Koenig, 1988). DLMN1-4 are similar to each other, having clustered somas and each innervating an ipsilateral muscle (Ikeda and Koenig, 1988). DLMN5 innervates two contralateral (to its soma) muscles and has its soma separate from DLMN1-4 (Ikeda and Koenig, 1988). Activation of these neurons increases wing stroke amplitude during flight (Ehrhardt et al., 2023).
Identifier: FBbt:00048112
Synonyms: dlm MN; DLMN; DVMN
Parent terms: is a flight power muscle motor neuron
Child terms with annotated genes: indirect flight muscle motor neuron DLMN1 (2); indirect flight muscle motor neuron DLMN2 (2); indirect flight muscle motor neuron DLMN3 (2); indirect flight muscle motor neuron DLMN4 (2); indirect flight muscle motor neuron DLMN5 (3)
